# cochlea morphogenesis

Organism: Sus scrofa
Source: Gene Ontology annotations
Aspect: biological process
Evidence codes: IEA electronic annotation; ISS sequence or structural similarity

The process in which the cochlea is generated and organized.

Genes annotated directly (2):
- NECTIN1 (nectin cell adhesion molecule 1): involved in, ISS
- SOX9 (SRY-box transcription factor 9): involved in, ISS

Genes annotated directly: involved in, IEA (5):
HOXA1 MYO3B NEUROG1 POU3F4 TIFAB

Identifier: GO:0090103
Parent terms: is a embryonic morphogenesis; part of inner ear morphogenesis; part of cochlea development
